Gene list: periventricular stratum of isLim
Species: Mus musculus (genes given as human orthologs)
Database: Harmonizome dataset Allen Brain Atlas Adult Mouse Brain Tissue Gene Expression Profiles
Set type: tissue
Association: gene-tissue associations by differential expression of gene across tissues
Measurement: gene expression by in situ hybridization

High expression (192):
EVA1C, HMGCLL1, SPX, MAGEB5, H2BW2, PLCE1, ITGA8, PAX5, SHMT2, LRRC43, SLC6A4, C8G, FAAP24, WDPCP, CCL28, DNHD1, TPH2, IBSP, NBR1, HSF5, UGT2A2, HCRTR1, EXD1, STON2, CHAT,
HSPE1, PCDHAC1, ZNF182, KLK10, MAP3K2, RIMKLB, FEN1, CXCL2, DDC, GJD3, EEF1E1, SLC6A2, AIDA, FAM47A, NT5C1A, IRX4, TSR2, FAM120C, GTPBP4, DISP1, SMAD9, MYBPH, GSTO2, WASHC4, RRM2B,
PLCXD3, GAP43, CCDC17, PRMT2, STBD1, CSTA, AGR3, SLX4IP, EN1, GIGYF1, GPC5, RPS11, S100A13, PAFAH1B3, GCH1, DRC11, TMX1, USP34, TVP23A, SLC18A2, CD46, ZCWPW1, TMEM117, DLL1, POLR2M,
RDM1, LIPT1, USP39, IL12A, LPCAT1, CASP9, CLPP, SLC35A5, ABCB10, CUBN, WIPI2, PHLPP2, SH3GLB2, TTC16, GHDC, PTGER2, CRYGB, CCT4, TMX4, CDC7, SPCS1, CNTLN, ZNF773, SHOC1, DNAH14,
FTMT, LARP4, PIK3C2A, SCRT2, INVS, MMP27, MCEMP1, GREM2, TECR, LRRC46, ARHGEF15, SETD4, HEXIM2, RAB9B, PSMB2, SLC39A7, DRAP1, PSMB9, PPEF1, KIDINS220, DHX36, IL1R1, RCAN3, SYNGR1, PANX1,
CATSPERG, SAXO4, TIMM17B, PCDHAC2, MSANTD1, RALYL, MAOB, CFAP100, CARMIL3, TMEM212, RPL12, MAST2, PEG3, RPS15A, PSME2, CLSTN3, AGPAT4, GYG1, BATF, SPATA33, YTHDC2, TM2D3, USP35, CCT7, HK1,
GTF2E1, C20orf96, PGM1, PTOV1, POFUT1, PCSK6, RAB34, RPS8, G6PC3, DUSP22, AFF4, HNF1A, PCDHGC4, WNT2, CASKIN1, CFAP157, BEX1, MAB21L4, MYO1E, ASPSCR1, VPS51, DNAH12, FAM149A, SLC17A8, PHF1,
HYPK, SBK3, SQLE, FCHSD1, CA9, KRTDAP, PTPN11, AK7, CD83, FXR1, PAQR6, HECA, DRG1, CFAP44, CBFB, NMRK2, MAPT

Low expression (164):
MPG, CIAO3, MATN2, SECTM1, C1QTNF7, MBL2, EEFSEC, FBXO6, DENND10, C11orf24, TMEM181, CSTF2T, CLBA1, EBP, DCTPP1, EIF4EBP2, ADAM21, NPBWR1, BSPRY, SPTLC3, RTN4RL1, DAZ2, SERPINA10, SURF6, COX7A1,
CABP2, CYP3A5, EXO5, CCS, C2, BCL7C, RFC4, F10, CUZD1, TM4SF4, ATP10B, YIPF7, HOXD13, SULT1B1, CINP, ANKRD22, ATAD2, APOF, ALPI, RILPL2, TIAM2, HTR3A, YAE1, FBP2, TLR6,
CCN2, TRIB3, INHBC, FXYD5, KRT8, SH2D4B, KLF10, CD96, SOCS6, SLC44A3, TDRD3, GDF9, TNFRSF25, ITK, ADI1, JMJD8, CSRNP2, TOP3B, MYBPC2, HABP2, MS4A2, MATN1, ARL14, ZDHHC6, CRISPLD1,
TSSK2, ZSCAN20, MRGPRX3, STK3, NDST2, RCC1L, MROH6, TRDN, DNAJB11, ABCA12, C19orf25, NAPEPLD, DEGS2, TBX10, MST1R, MTR, HAUS1, LYG1, PHETA2, DPT, VPS16, ANXA13, MMP19, OR4D5, KDF1,
CCHCR1, CPLANE2, BAIAP2L1, HGFAC, GRAP2, PRSS23, C6orf15, GPBAR1, L3HYPDH, TEX55, MED26, PTGES3L, IL17RE, PFAS, FOXR1, CCL22, FBXO8, IGFBP6, TICAM1, LCN8, EHD2, UGT2A3, PCIF1, MMP23B, MPO,
SERP1, PEAR1, LECT2, FANCB, TCL1A, IL2RB, CTNND1, LYRM2, HS1BP3, CCDC14, TMPRSS11F, LCA5L, FAM171A2, LYZL1, PKHD1, WDR86, ABHD17C, CBX2, MBTPS2, CCRL2, UBE2W, DCBLD1, GARIN5B, RIN2, IL6R,
TMEM196, G2E3, INMT, GCAT, FANCE, PLEC, NEURL4, INF2, SLAMF7, REEP6, COA8, CTSK, TAGLN2, ISX
